Organism: Xenopus tropicalis
Source: Alliance of Genome Resources disease annotations
Evidence codes: IEA electronic annotation

Associated genes (1):
- vcp (valosin containing protein): implicated via orthology, IEA based on CDC48 (Sce), TER94 (Dme), VCP (Hsa)

Disease: frontotemporal dementia and/or amyotrophic lateral sclerosis 6
An amyotrophic lateral sclerosis that has material basis in mutation in the VCP gene on chromosome 9p13.
Identifier: DOID:0060205
Synonyms: ALS14; amyotrophic lateral sclerosis 14; amyotrophic lateral sclerosis 14, with or without frontotemporal dementia; amyotrophic lateral sclerosis 14 without frontotemporal dementia; amyotrophic lateral sclerosis type 14; amyotrophic lateral sclerosis, with or without frontotemporal dementia
Parent terms: is a Frontotemporal Dementia and/or Amyotrophic Lateral Sclerosis
